Organism: Macaca mulatta
Source: Gene Ontology annotations
Aspect: molecular function
Evidence codes: IEA electronic annotation

Genes annotated directly (1):
- SLC38A3 (solute carrier family 38 member 3): enables, IEA

GO term: L-asparagine, sodium:proton antiporter activity
Enables the transfer of a solute or solutes from one side of a membrane to the other according to the reaction: H+(in) + L-asparagine(out) + Na+(out) = H+(out) + L-asparagine(in) + Na+(in).
Identifier: GO:0140831
Parent terms: is a L-asparagine transmembrane transporter activity; is a sodium:proton antiporter activity; is a amino acid:monoatomic cation antiporter activity
